Gene set: H3K27ac liver mm9 (part 1 of 2)
Species: Mus musculus
Database: Enrichr library ENCODE Histone Modifications 2015
Set type: genes marked by a histone modification in a cell type, from ChIP-seq
Resource: http://genome.ucsc.edu/ENCODE/downloads.html

Genes (3074):
Sepsecs, Ttll4, Polr3gl, Dok2, Ppme1, Trappc4, Mrpl48, Ppard, Nedd8, Zkscan17, Prkar1a, Zfyve19, Gcsh, Bysl, Fbxl3, Dnajc22, Zkscan6, Dhx57, Ring1, Hddc2, Kifc5b, Dhrs13, Oas1b, Hddc3, Chst14,
Sat2, Scaf8, Sub1, Qprt, Ccnh, Faap100, Nhp2, Timd2, Tcf25, Tbc1d22a, B130024G19Rik, Borcs7, Dapk3, Fancf, Acap3, Dennd10, Cfap298, Tmem128, Atg2b, Map3k7, 9330151L19Rik, Rtp3, Mrps7, Mettl3, Psme1,
Otc, P2ry1, Arpc3, Pggt1b, Itpk1, Zfp764l1, 4930555B11Rik, Rbis, Nsun3, Rrp36, P2rx4, Surf6, Klf7, Mturn, Efr3a, Tacc2, Selenot, Mrgprf, Fam3c, Arih1, Rbm5, Gbp2, Zwint, Adamts3, Fbrsl1,
Por, Gbp11, Proser2, Ppig, Zfp607b, Ddx3y, Sec24a, Spr, Bcar3, Higd1a, Ddx31, Mepce, Lair1, Sdf2, Hcst, Frmd6, Acox3, Paxbp1, Supt20, Wipi1, Vhl, Ndufaf1, Syne2, Brca2, Arf3,
1600019K03Rik, Cdc5l, Siae, Tmub1, Phkb, Pop7, Ubxn2a, Snx32, Smarcd1, Ripk2, Inpp5b, Btk, Arl6ip4, Dus2, Hnrnph2, Ercc1, Hyi, Mpp1, Kif20b, Rilpl2, Sult1a1, Vti1a, Ttc17, Slc36a1, Haus2, Mir100hg,
Ptrh2, 3830408C21Rik, P2ry14, 1810014B01Rik, Fto, Amer1, Ndufa2, Rab2a, Tmem39b, Uchl3, Cr1l, Pkd1l3, Zfp606, Sbno1, Tnfrsf11b, Coa4, Wdtc1, Alkbh8, Ccdc117, Naa16, Rp2, E130304I02Rik, 2310068J16Rik, Kat6a, Ctc1,
Golt1a, Ubxn7, Bet1, Epha1, Cisd1, Tmem127, Cenpl, Ppil1, Pkig, Mettl15, Notch2, R3hdm4, Prpf18, Zfp266, Srprb, Safb2, Polh, Dyrk2, Cuta, Pdk4, Cenpt, Prmt2, Clock, Mmadhc, Itpa,
Mettl18, Aldh3a2, Cerk, Rnpc3, Lect2, Chchd7, Mapk1ip1, Anapc15, Zfp3, Pola1, Cysltr1, Aatf, Fbxo48, Zfp81, Vps33a, Tnrc6b, Igsf5, Timm17b, Nfe2, 2510039O18Rik, Pyroxd1, Pklr, Rab10os, Osbpl7, Chd4,
Eif2b2, Mocos, Tbc1d4, Plin2, Kdm4a, Stam, Ambp, Slc52a2, Rft1, Gpat3, Tubb2a, Fcho2, Prr14l, Cdk20, Cdnf, Gdap2, Alg3, Spcs3, Armc1, Cnot3, Wdr74, Phospho2, Cnot9, Gtf2f1, Pih1d1, Ubl3,
Prdm4, Prpf3, Phf1, Zhx3, Shcbp1, Ocel1, Aldh1a7, Dnttip2, Wiz, Cd46, Rasgrp2, Mbd1, Pcm1, Scyl2, Mettl22, Gpr107, AY074887, Cyb5r4, Armh3, Lsg1, Ocln, Ndfip1, Abhd16a, Zkscan8, Ggps1, Ggact,
Kansl2, Phka2, Tmem141, Mirt2, Colec10, Avpi1, 9230112J17Rik, AK010878, Zfp715, Mcat, Yeats4, Zfp157, Slc36a1os, Usp15, Cxcl9, Wdr44, Cdc37l1, Zfyve1, Antxr1, Ubr5, Dph6, Rxrb, Commd2, Fbxw11, Pask,
0610039K10Rik, Aifm1, Dusp22, Rnh1, Psmc5, Slc39a4, Cdk18, Spc24, Morc2a, Chrd, Col27a1, Itih4, Glg1, Mrpl42, Orc6, Mre11a, Med9os, Yju2b, Gbf1, Fcgr1, Zbed3, Pin4, Unk, Asns, Rcor3,
Abcb6, Tut1, Slc25a46, Rps14, Atm, Stn1, Commd4, Gm4285, Pak1ip1, Letm1, Mrpl54, Rbm17, Dcun1d2, Ing1, 2900005J15Rik, Ptges2, Larp4b, Il13ra1, Thap6, H2ax, Tonsl, Zfp85, Phtf1, Actr1a, Lrch1,
Rnf43, Hbb-y, Alkbh1, Btd, Rbsn, Timm10b, Irak2, Cetn3, Pqbp1, Fam228b, Mphosph9, Nup98, Fam47e, Sh3tc2, Ccl3, B3galnt2, Cntrl, Hscb, Abraxas1, Pcolce, Pigb, Ppcs, Acvr2b, Foxo4, Mir1960,
Meaf6, Ttll7, Ensa, Mkln1, Rnf135, Rsbn1, Cdk5rap1, Armc6, Sema4d, Zfp120, Nbr1, Mis12, Tmem260, Flt3l, Tmem64, Cactin, B230319C09Rik, Rarg, Cops2, Trp53inp1, F730035M05Rik, Angptl4, Nox4, Hdhd2, Tm9sf4,
Ube2a, Cep85l, Ngrn, Cox4i1, 1700065D16Rik, Mettl27, Zfp101, Dhx30, Srfbp1, Mir3092, Ugt2b35, Trmo, Mrc1, Cbx8, Pkd2, Cwc22, Psma4, Zfp939, Sike1, Lrmda, Irgm1, Naglu, Pdp2, Ndufs8, Bbs2,
Akr1b10, Mib1, 5730455P16Rik, Cdc42ep5, Fam187b, H2ac4, Bmi1, Ddit4, Gtf2a1, Epm2a, AU040320, Ppp1r35, Rint1, Slc9a8, 1700120C14Rik, Otub1, Pipox, Fbxl15, Uty, Xpa, Krtcap2, Gng11, Gm4013, Emc1, Pbdc1,
Fam124a, Ndufaf7, Fzd7, Trmt2b, Gtpbp3, Tmem214, Nfrkb, Mon1a, Polr2f, Nudcd3, Rbm43, Ctu1, Dnajc17, Nck1, Tbl1x, Smim26, Tpgs2, Alg13, Rnaseh2b, Nprl3, Gnai3, Zik1, Zfp182, Ndufv1, Ing3,
Mapk1, Zfp866, Ivd, Vta1, Eef1b2, Zhx1, Zbtb33, Ccny, Nosip, Scimp, Brd9, Ddx60, Dnaaf4, Anapc1, Eif3k, Farp1, Pigw, Brix1, S100a13, Tnfsf12, Isyna1, Crcp, Senp1, Hibch, Ubqln2,
4632415L05Rik, 9530082P21Rik, Trp53i13, Vars1, Nr1h2, Gpi1, Polr3d, Zfp142, Mrpl58, Rpl35a, A930005H10Rik, Tep1, Hadh, Itih2, Flcn, Smc2os, Pank4, Lrrc59, Rnls, Lipe, Tigar, Cep20, Slc35e2, Myo19, Mrpl27,
Fam180a, Tgfbr2, Cox16, BC027231, Reps1, Zscan21, Lsm3, Afg3l1, Metrnl, A330035P11Rik, Atg14, Rpl11, Spty2d1, Mvb12a, Syt14, Ehhadh, Nudt16, Metap1, Yipf3, Tbl3, Bckdha, Dhdds, Aqp11, H2ac11, Zfp40,
Supt7l, Gprasp3, Znhit3, Pdzd11, Dera, Kat5, Senp8, Cwf19l1, Senp3, Gm16938, 2810025M15Rik, Ociad1, Map2k6, Ntaq1, Dnajb6, Ints13, Vps25, Ube3b, Clpx, Mief2, Arl6, Ints11, Ift20, Ska3, 1810030O07Rik,
Hdac10, Asl, Snx19, Zfp780b, 4930455D15Rik, 4930599N23Rik, Zfp386, Slc67a1, Gbp3, Rap1b, Eif1ax, Tmem209, Sumo1, Smap2, Tmem184a, Nxpe4, Exoc1, Tfe3, Specc1, Ptdss2, Slc35d1, Plin5, Rce1, Wfdc1, Fkrp,
Naa20, Tmem237, Fabp1, 1700101I11Rik, Gosr2, Rps6ka5, Apom, Zc3h12c, Snrpd1, Zfp946, Rab11fip2, Raly, Fgfr4, Lrrn3, Nhej1, Pnpt1, Knl1, Abcc6, Ccdc97, Cgrrf1, Sec24b, Ctps1, Gm826, Nme6, Tcf12,
Zfp868, Lrpap1, Fam98b, Gm4890, Iba57, Sirt4, Zbtb45, Gm20257, Med17, Setmar, Slc25a44, Gm15545, Trit1, Nup155, Lemd3, Pdxk, Gins3, Ywhab, Tmem258, Elmo3, Nedd9, Paip2, Dbr1, Tuba1c, Ipo7,
Oat, Cggbp1, Zfp619, Nutf2, Eef1e1, Rgs19, Nrdc, Abhd13, Fam219b, Tgif1, BC017158, Ube2n, Atg12, Nop53, Rmnd5b, Ttc33, Mettl6, Smpd2, Slfn8, Ogg1, Nol12, Kdm6a, Pip4p1, Eci2, Mpp7,
Emc6, Nin, Parpbp, Gphr, Sntb2, Btbd10, Hint3, Ppwd1, Exosc8, Nr1h3, Magoh, Mir503hg, AI597479, Nsl1, Vps36, Lars2, Rbms2, Ccdc28b, BC020402, Snw1, Glb1, Tmem42, Tmem14a, Pex11b, Cog3,
Gpx7, Atp5mk, Adamtsl4, Rbm10, Ten1, Ypel5, Strn, Prpf39, Zfp809, Suz12, Btbd7, Cope, Selenoo, Rbm15b, Mtnap1, Lgr4, Atg10, 9530080O11Rik, Acox1, Mon1b, Med21, Polr2e, Pih1d2, Nxf1, Kif5b,
Mbtps1, Sgk2, Dgkh, 4930528A17Rik, Gm19710, Trim23, Ypel3, Ctr9, Aplf, BC037704, Caln1, Slc15a4, Mark2, Tbc1d25, Pdgfb, Creb3l2, Dync1li2, Plekha1, Apbb3, Opa3, 2310001K24Rik, Ssr1, Dus3l, Ifih1, Zfp467,
Dmgdh, Zc3h11a, Zfp512, Psmg4, Cxcl11, Golga3, Mir707, Sdad1, Rab19, Ssr3, Kptn, Tor1b, Dnajc19, Tzmp1, Nek1, Pdk2, Abl1, Natd1, Zfp110, Rpn2, Sh3tc1, Erap1, Zw10, Aldh4a1, Slc35a3,
Uvrag, Afap1l1, Exoc8, Tmem62, Zdhhc4, Serpina6, Atosb, Sem1, Btbd9, Polr3a, Xist, Cox6b1, Antkmt, Nol7, Nup43, Mrps5, Dpf3, Plcb3, Vps54, Rasa3, Mir223, Eef1d, Polr1a, Gng10, 8430437L04Rik,
Prokr1, Zfp523, Psmb6, Tmem106c, Dusp3, Tmem208, Arhgap18, Med18, Rfc1, Ddx19a, Edc3, Gm5086, Uba6, Atp6v1e1, Mageb3, Supt16, Dazap2, Nmt1, Mir3968, Tcp1, Polk, Lrrc27, Ms4a4d, Chmp7, Gramd2b,
Dennd4c, Psmd8, Ctse, 3110040N11Rik, Cox19, Dhx37, Cltb, Serpina3g, A630066F11Rik, BC031181, Tex10, Stk11ip, Txlna, Inhca, Ctsa, Surf1, Agpat5, Ttf1, Rab5c, Bccip, Kbtbd7, Cdyl2, Mir144, Zswim9, Fbxo38,
Snx15, Maip1, Rhag, Stk38, Sf1, Nrde2, Aimp2, Ercc6, Usp40, Parp11, Mrpl10, Afg1l, Ndufb8, F11, Acadvl, Gtf2h4, Apmap, Tcaf1, Slc10a2, Slc25a53, Lrrc25, Nudcd1, Napa, Echdc3, Mpzl3,
Rpl22l1, Arhgef39, Xpo6, Gpr35, Ipo5, Snapin, Mdh2, Ech1, Kif22, Dnajb4, Map1s, Thap3, Atp6ap2, Cse1l, Wdr76, Nthl1, Med15, Araf, B4galt1, Myo9a, Arsg, Fance, 1110038F14Rik, Ranbp6, Dancr,
Gm5129, Utp11, Gtf3c1, Saa4, Rarres2, Gjb1, Mrps14, Kpna1, Psmb1, Gstp1, Snrnp200, Brf1, Yrdc, Pnma1, Selenbp1, Dclre1c, Tgm2, Rpp14, Bbs4, Lmf1, Smim13, Cirbp, Prdm11, Pccb, Mtif3,
Fam204a, Ubash3b, Ccz1, BC023829, Rtel1, Ebag9, Dym, Trio, Ube2r2, Spry2, Atad2, Aig1, Stard6, Sco2, Epg5, Syde2, Pdpr, Calhm6, A630001G21Rik, Ythdf1, Rnf166, Dvl2, Pm20d1, Mlst8, Rccd1,
Psmb3, Ckap2, Smarca2, Telo2, Idh3g, Pex7, Bscl2, 1810044D09Rik, Tiparp, Mfap1a, Ccne2, Ercc8, Ppp4c, Rhobtb2, Gm12359, Emd, Sf3a3, Klhdc7a, Ldlrad3, Elp4, Epb41l3, Ndufv2, Epn2, Casp3, Prr5,
R3hcc1l, Slc16a11, Zfp426, Zfp963, Gng2, Prkcq, Tent4b, Bcl2l12, Tinf2, Upf3a, Pms1, Rps20, Ufsp2, MARC2, Wdr38, Zfp953, Nans, Dzip1l, Shisa5, Nudt8, Nat10, Brk1, 4732416N19Rik, Aldh3b1, 9430038I01Rik,
Mir1949, Rtn4ip1, Ndufc1, Spata6l, Dek, 2210016L21Rik, Gtf3c5, Thg1l, Lhpp, Mir122, Ift52, Gm12250, Dsp, Agpat4, Clk3, Vps72, Tceanc2, Tlcd5, C030037D09Rik, Ccdc57, Hus1, Ldah, Atg4c, Cdkl2, Abl2,
Slc9d1, 2410006H16Rik, Tube1, Bphl, Gtf3c2, Fndc3a, Miox, Birc3, Lrig1, Ankrd44, Dscc1, Cct2, Rnf10, Stx17, Cstf2, Tmed1, 1700003G18Rik, Calm1, Naip2, Vti1b, Rab27a, Stoml2, Nsun6, A430035B10Rik, Immp1l,
Psmg2, Tatdn2, Phc3, Ugt2b34, Arhgap4, Rbm48, Gatad1, Zfp64, C030034L19Rik, Gltp, Ighmbp2, Tmem201, Slc35a2, Rpl34-ps1, Abraxas2, Psmc6, Zranb2, Selenop, Copb2, Cdca5, Cyb5a, Efcc1, Slc17a3, Timm17a, Grap,
Mob4, Pcgf6, Cdk6, Slirp, Tars1, Sbds, Haus5, Agpat2, B3gat3, 4933421O10Rik, Krit1, Ddx11, Thra, Irf2bp1, Eny2, Magi2, Fgd4, Gbe1, Snhg4, Slc49a4, Slc75a1, Tnfrsf14, Dusp11, Pde4b, Zfp169,
Gpatch4, Mctp2, Rdh13, Cyb561d1, Rps27l, Psmd12, Tsc1, Klhl4, Tmco4, Chst7, Slf1, Tox4, Ncapg, Grina, Alkbh3, Prkra, Mia2, Ggt6, Gm14858, Rnf34, Slc60a2-ps2, Sumo3, Dclk2, BC096441, Os9,
Ptgdr2, Gsto2, Fbxo46, Obi1, Hnrnph3, Mtrex, Gm5464, Nup153, Fdxacb1, Fancm, Gabpb1, Smcr8, Rab2b, Thoc2, Rfc3, Tmie, Dph2, Lyve1, Alg11, Cnpy2, Smc6, Pex26, Prorp, Ccnd3, Swi5,
Btc, Uvssa, Gna14, Psma1, 4933431E20Rik, Rpp25l, BC053749, Ndufaf3, Appbp2, Zfp944, Klhl13, Zbtb16, Tstd3, Rpa2, Lpin3, Ghdc, AA543186, Aars1, Secisbp2, Ggcx, Tmem68, Clasrp, Pcsk7, Ltc4s, Rabggta,
Maea, Dnaaf9, Pnp, Pclo, Ttc38, Zfp251, Mrpl24, Harbi1, Parp3, Tmem59, Gm11437, C1galt1, Dusp10, Atp6v1f, Ndufa3, Sgta, Tmem70, Lemd2, Mrpl33, Ubn2, Dld, Ldhd, Tbcd, Mir484, Tex22, Cox10,
Suclg1, Cul2, Asb7, Wbp4, Arap3, Ginm1, Zbtb21, Tcta, Ing5, Skic8, Vamp2, Tuba1a, Eef1akmt2, Mrpl57, Phlpp1, Kyat1, Hcfc1r1, Dus4l, Zfp449, Rpl21, Tm2d3, Terc, Slc37a4, Atp1b1, Arl14ep,
Brd7, Abcb11, Gm16062, Aptx, C87436, Tmem87b, Snrnp35, Slc16a7, 4933405D12Rik, Exosc6, Mnmip1, Mad2l2, Dtx3l, Redrum, Fv1, Dnaja2, Cox11, Bola1, Mir5100, Spry1, Atosa, Arf2, Nudt5, Rbm4, Rsl1d1,
Akip1, Mtmr4, Mat1a, A930007I19Rik, Nagk, Cpeb2, Akap8l, Plekhh3, Mir762, Prdx1, Eif4h, H13, Nsmce2, Ube3d, Dennd4a, Spart, Mfsd1, Vrk3, Vasp, Sgms1os1, Atp10d, Smco2, Zfp11, Phactr4, Parp14,
Ubap1, Zfp369, Slc35h1, Phlpp2, Gtf2b, Vcpip1, Clcn4, Rad23b, Map3k4, Ankrd12, Zc3h12d, Vma22, Akr1c14, 9230116N13Rik, Banf1, Slc17a9, Dock2, Slc26a11, Lhx2, Riok3, Acot4, Leng8, Ticam1, Borcs6, Acsm1,
Cdc37, Rsl1, Map7d1, Polr1h, Ccdc32, Hira, Uap1l1, Selenow, Snord17, Gprin3, Vav2, Plekhb2, BC030307, AI429214, Ces2e, Net1, Hk1os, Adap2, Reps2, Thtpa, Echdc1, Rmp24, Nat8f4, Armcx1, Taco1,
Nt5dc1, Rora, Ccdc174, Rpl4, Hacd2, Sord, A930024E05Rik, Fads2, Rabl3, Pacrgl, Slc35a4, Pitpna, Zfp952, Zbtb48, Tnpo2, Zfp119a, Sdhaf3, Peak1, Vps4a, Ice2, Ralgapa1, Cenpn, Rnf149, Blzf1, Pex11a,
Zfand5, Slc29a2, Tmub2, Coa3, Cfhr2, Map2k1, Polr2i, Nup210, Mix23, 9330133O14Rik, Exoc4, Akr1e1, Cog7, B230217C12Rik, Med16, Rps9, S100a10, Ndufa8, Lmbrd2, Fsaf1, Timm9, Dmap1, Dhrs11, Reno1, Rpp40,
Trim41, Gnl3l, Atf5, Zmynd15, Cxcl1, Dda1, Fnta, Ank, AU019823, Ears2, Psmd6, Psmb7, Dnaaf10, Exosc7, Gabarapl1, Ywhaq, Plpp6, Zfp518a, Chd6, Ddx23, Rpf1, Chchd10, Cstb, Polg, Mir1893,
Capn10, Fam133b, Katnbl1, Tspan31, Glt8d1, Mir99ahg, Alg12, Scd2, Cep162, BC029722, Mmgt1, Mrpl43, Tbrg1, Tmem231, Cyp4f13, Rad9b, Gcfc2, Mecr, Ube2e3, Ap1g2, Spata2, Uckl1os, Hexim2, Slc29a3, Tbc1d8b,
Kdm1a, Cenpm, Rnf138, Pnpla3, Slfn9, Tjp1, Gm3230, Cdc25a, Zfp870, Chordc1, Gm10033, Szrd1, Aar2, Faap24, Dcps, BC026590, Uba7, Atp2c1, Stamos, Mnat1, Zfp451, Ksr1, Adprs, Cd151, STXBP3A,
Zdhhc7, Ap1g1, Erlec1, N4bp3, Rab29, Gpr39, Pja2, Chmp6, H2bc13, 5330439B14Rik, Dcaf11, Zmynd12, Cmtm6, Mrpl53, Tmem67, Zfp607a, Pafah1b3, Prodh2, Sugp1, Tial1, F2rl2, Ap2s1, Pgghg, Psmd4, Zmat2,
Otud7b, Robo4, Ccdc126, Hoxa4, Frs2, Bkgd, Cog5, Gatb, Mvp, Ino80b, Arhgef3, Ap4e1, Crbn, Rfng, Dolpp1, Mgmt, Gar1, Ufm1, Cnrip1, Phpt1, Dlat, Neurl3, Gsdmd, Nudt14, Gen1,
Tpp1, Chmp1a, Mir5135, Lpxn, Srf, Lst1, Rprd2, H2ac25, Pole4, Zfp961, Nemf, B2m, Tcp11l2, Zfp26, Pcmt1, Mbl2, Smg8, Espl1, Mrps30, Mien1, Mir3075, Zfp839, Zfp319, Eif1ad, Zfp12,
Dock1, Gabpb2, Zfp397, Abca9, Lyset, 1810021B22Rik, Gm14379, Ralgps1, Klb, Sgf29, Prkcsh, Exo1, F2r, Ppp6r1, Psmd1, Rnaseh2c, Chmp2b, Tubg1, Top2b, Hadha, Slc41a3, Vav1, Abcf1, Zfp78, Kdm5c,
Rrm2, Malt1, Crlf2, Art4, Mtrf1, Ccni, Abhd17c, Kcnk7, Ago1, 1700012D01Rik, Rasa2, Eml3, Ptges3l, Ccdc122, Nek7, Fkbp7, Ap3m1, Khnyn, Rpl22, Brpf1, Snord49b, Sec61g, Zfp128, Vps18, Babam2
